Human papillomavirus 201 E7 (gene: E7)
Homo sapiens, Enrichr library Virus-Host PPI P-HIPSTer 2020

Set type: human proteins that interact, or are predicted to interact, with a virus or viral protein
Resource: http://phipster.org/

Genes (21):
BRCA1, CASP7, CASP8, CASP9, CSNK2A1, EGFR, ELAVL1, ESR1, EZR, FN1, ITGA4, MSN, PRRC2C, SMAD3, SQSTM1, SRC, SUMO1, SUMO2, UBD, VARS1, VCAM1
